SAPPANONE A DIMETHYL ETHER
Homo sapiens, Probes & Drugs

Targets (11):
- KDM4E (lysine demethylase 4E): biochemical pActivity 4.7
- CYP3A4 (cytochrome P450 family 3 subfamily A member 4): biochemical pActivity 5.0
- ALOX15 (arachidonate 15-lipoxygenase): biochemical pActivity 4.6
- HSD17B10 (hydroxysteroid 17-beta dehydrogenase 10): biochemical pActivity 4.5
- ALDH1A1 (aldehyde dehydrogenase 1 family member A1): biochemical pActivity 5.25
- FBXO3 (F-box protein 3): biochemical pActivity 4.7
- RORC (RAR related orphan receptor C): biochemical pActivity 5.05
- MAPK1 (mitogen-activated protein kinase 1): biochemical pActivity 4.55
- TP53 (tumor protein p53): biochemical pActivity 4.5
- HPGD (15-hydroxyprostaglandin dehydrogenase): biochemical pActivity 4.95
- MAPT (microtubule associated protein tau): biochemical pActivity 5.07
